Organism: Homo sapiens
Source: singleCellBase
Tissue: Small intestine

Markers, PMID 30526881 (2):
- CD24 (CD24 molecule)
- SOX4 (SRY-box transcription factor 4)

Cell type: Enteroendocrine cells, Small intestine
Subtypes: Tuft and early enteroendocrine cells
Papers: Human Intestinal Organoids Maintain Self-Renewal Capacity and Cellular Diversity in Niche-Inspired Culture Condition
